Relations of Homo sapiens ZCCHC4 in curated interaction databases, through Pathway Commons

ZCCHC4 interacts with CUL3 (BioGRID) [PMID 35563538]; HNF4A (BIND) [PMID 14988562]; MAPK1 (BioGRID) [PMID 36736316]; MAPK3 (BioGRID) [PMID 36736316]; PRNP (BioGRID) [PMID 36543142]; RC3H1 (BioGRID) [PMID 30209976]; RPS6 (IntAct/BioGRID) [PMID 30021884]; ZRANB1 (BioGRID) [PMID 35944360].